# PDPK1 (3-phosphoinositide dependent protein kinase 1)

Organism: Homo sapiens
Source: KEA3, BioGRID 2021 library
Content: binding partners from BioGRID

Interacting proteins (122):
- DDIT4 (DNA damage inducible transcript 4)
- FAM199X (family with sequence similarity 199, X-linked)
- FGF2 (fibroblast growth factor 2)
- RPS6KA3 (ribosomal protein S6 kinase A3)
- CDC37 (cell division cycle 37, HSP90 cochaperone)
- PKN1 (protein kinase N1)
- PRKCD (protein kinase C delta)
- RPL38 (ribosomal protein L38)
- POLDIP2 (DNA polymerase delta interacting protein 2)
- ZNF133 (zinc finger protein 133)
- UQCRC1 (ubiquinol-cytochrome c reductase core protein 1)
- TBL2 (transducin beta like 2)
- AGRN (agrin)
- SBF1 (SET binding factor 1)
- SGK1 (serum/glucocorticoid regulated kinase 1)
- SDC4 (syndecan 4)
- SDC1 (syndecan 1)
- CD44 (CD44 molecule (IN blood group))
- GIT1 (GIT ArfGAP 1)
- YWHAH (tyrosine 3-monooxygenase/tryptophan 5-monooxygenase activation protein eta)
- YWHAQ (tyrosine 3-monooxygenase/tryptophan 5-monooxygenase activation protein theta)
- HSPA6 (heat shock protein family A (Hsp70) member 6)
- SQSTM1 (sequestosome 1)
- PLEKHA4 (pleckstrin homology domain containing A4)
- DDX24 (DEAD-box helicase 24)
- CARD11 (caspase recruitment domain family member 11)
- PRPF31 (pre-mRNA processing factor 31)
- POLRMT (RNA polymerase mitochondrial)
- MTA1 (metastasis associated 1)
- IQGAP1 (IQ motif containing GTPase activating protein 1)
- FLNC (filamin C)
- PDPK1 (3-phosphoinositide dependent protein kinase 1)
- SMARCB1 (SWI/SNF related BAF chromatin remodeling complex subunit B1)
- SFN (stratifin)
- GLG1 (golgi glycoprotein 1)
- ACOT9 (acyl-CoA thioesterase 9)
- GTF3C5 (general transcription factor IIIC subunit 5)
- HSPA8 (heat shock protein family A (Hsp70) member 8)
- HSPG2 (heparan sulfate proteoglycan 2)
- BLMH (bleomycin hydrolase)
- CHD4 (chromodomain helicase DNA binding protein 4)
- ZDHHC17 (zDHHC palmitoyltransferase 17)
- PKN2 (protein kinase N2)
- ILK (integrin linked kinase)
- PRKCQ (protein kinase C theta)
- POLR2A (RNA polymerase II subunit A)
- CAVIN1 (caveolae associated protein 1)
- PRKACA (protein kinase cAMP-activated catalytic subunit alpha)
- HSPA4 (heat shock protein family A (Hsp70) member 4)
- HADHA (hydroxyacyl-CoA dehydrogenase trifunctional multienzyme complex subunit alpha)
- ASPH (aspartate beta-hydroxylase)
- XRCC6 (X-ray repair cross complementing 6)
- SOCS3 (suppressor of cytokine signaling 3)
- SERPINA4 (serpin family A member 4)
- AKT1 (AKT serine/threonine kinase 1)
- DHX9 (DExH-box helicase 9)
- PRXL2B (peroxiredoxin like 2B)
- CSK (C-terminal Src kinase)
- NHERF2 (NHERF family PDZ scaffold protein 2)
- TPTEP2-CSNK1E (TPTEP2-CSNK1E readthrough)
- GPC4 (glypican 4)
- TBC1D15 (TBC1 domain family member 15)
- PEA15 (proliferation and apoptosis adaptor protein 15)
- ARPC5 (actin related protein 2/3 complex subunit 5)
- CAMSAP3 (calmodulin regulated spectrin associated protein family member 3)
- YWHAB (tyrosine 3-monooxygenase/tryptophan 5-monooxygenase activation protein beta)
- KATNBL1 (katanin regulatory subunit B1 like 1)
- WDCP (WD repeat and coiled coil containing)
- PRKCI (protein kinase C iota)
- YWHAE (tyrosine 3-monooxygenase/tryptophan 5-monooxygenase activation protein epsilon)
- PRKCZ (protein kinase C zeta)
- HSPA9 (heat shock protein family A (Hsp70) member 9)
- HADHB (hydroxyacyl-CoA dehydrogenase trifunctional multienzyme complex subunit beta)
- SLC29A1 (solute carrier family 29 member 1 (Augustine blood group))
- PRSS23 (serine protease 23)
- UQCRC2 (ubiquinol-cytochrome c reductase core protein 2)
- XPO7 (exportin 7)
- MAP3K7 (mitogen-activated protein kinase kinase kinase 7)
- G3BP1 (G3BP stress granule assembly factor 1)
- SDC2 (syndecan 2)
- SCRN2 (secernin 2)
- TCF25 (TCF25 ribosome quality control complex subunit)
- SND1 (staphylococcal nuclease and tudor domain containing 1)
- IMMP2L (inner mitochondrial membrane peptidase subunit 2)
- SNX18 (sorting nexin 18)
- AKAP12 (A-kinase anchoring protein 12)
- VIRMA (vir like m6A methyltransferase associated)
- CHAF1B (chromatin assembly factor 1 subunit B)
- JUP (junction plakoglobin)
- MAPK8 (mitogen-activated protein kinase 8)
- CSNK1D (casein kinase 1 delta)
- GTF2I (general transcription factor IIi)
- APP (amyloid beta precursor protein)
- GPC1 (glypican 1)
- WDR5 (WD repeat domain 5)
- USP7 (ubiquitin specific peptidase 7)
- HSPA5 (heat shock protein family A (Hsp70) member 5)
- LRPPRC (leucine rich pentatricopeptide repeat containing)
- PA2G4 (proliferation-associated 2G4)
- APBB3 (amyloid beta precursor protein binding family B member 3)
- ROCK2 (Rho associated coiled-coil containing protein kinase 2)
- CPA4 (carboxypeptidase A4)
- OSBPL8 (oxysterol binding protein like 8)
- PNO1 (partner of NOB1 homolog)
- LRRC59 (leucine rich repeat containing 59)
- TCAP (titin-cap)
- YWHAG (tyrosine 3-monooxygenase/tryptophan 5-monooxygenase activation protein gamma)
- GRPEL1 (GrpE like 1, mitochondrial)
- HSPA1A (heat shock protein family A (Hsp70) member 1A)
- TMEM161A (transmembrane protein 161A)
- AKT2 (AKT serine/threonine kinase 2)
- PRKCB (protein kinase C beta)
- TMED7-TICAM2 (TMED7-TICAM2 readthrough)
- SRPK1 (SRSF protein kinase 1)
- HSPH1 (heat shock protein family H (Hsp110) member 1)
- STRAP (serine/threonine kinase receptor associated protein)
- XPO1 (exportin 1)
- TANK (TRAF family member associated NFKB activator)
- LUC7L2 (LUC7 like 2, pre-mRNA splicing factor)
- PHAX (phosphorylated adaptor for RNA export)
- ZC3HC1 (zinc finger C3HC-type containing 1)
- YWHAZ (tyrosine 3-monooxygenase/tryptophan 5-monooxygenase activation protein zeta)
